Organism: Saccharomyces cerevisiae S288C
Source: Saccharomyces Genome Database phenotype annotations (part 1 of 2)

Genes whose perturbation gives this phenotype (600):
- AAG1: null, competitive growth, sensitivity increased two-fold or greater PMID:19324962
- AAT2: null, systematic mutation set, medium response based on drop-test screening PMID:19324962
- ADA2: null, systematic mutation set, medium response based on drop-test screening PMID:19324962
- ADD37: null, competitive growth, sensitivity increased two-fold or greater PMID:19324962
- ADE3: null, competitive growth, sensitivity increased two-fold or greater PMID:19324962
- AIM22: null, competitive growth, sensitivity increased two-fold or greater PMID:19324962
- AIM26: null, competitive growth, sensitivity increased two-fold or greater PMID:19324962
- AKR1: null, systematic mutation set, strong response based on drop-test screening PMID:19324962
- ALD3: null, competitive growth, sensitivity increased two-fold or greater PMID:19324962
- ALT1: null, systematic mutation set, weak response based on drop-test screening PMID:19324962
- API2: null, competitive growth, sensitivity increased two-fold or greater PMID:19324962
- APL2: null, competitive growth, sensitivity increased two-fold or greater PMID:19324962
- APL3 (Apl3p): null, competitive growth, sensitivity increased two-fold or greater PMID:19324962
- APL4: null, competitive growth, sensitivity increased two-fold or greater PMID:19324962
- APM1: null, competitive growth, sensitivity increased two-fold or greater PMID:19324962
- APQ12: null, competitive growth, sensitivity increased two-fold or greater PMID:19324962
- APS1: null, competitive growth, sensitivity increased two-fold or greater PMID:19324962
- APT1 (adenine phosphoribosyltransferase APT1): null, competitive growth, sensitivity increased two-fold or greater PMID:19324962
- ARF1: null, competitive growth, sensitivity increased two-fold or greater PMID:19324962
- ARO1: null, systematic mutation set, strong response based on drop-test screening PMID:19324962
- ARO2 (bifunctional chorismate synthase/riboflavin reductase): null, competitive growth, sensitivity increased two-fold or greater PMID:19324962; null, systematic mutation set, medium response based on drop-test screening PMID:19324962
- ARP5 (actin-related protein ARP5): null, systematic mutation set, medium response based on drop-test screening PMID:19324962
- ARP6: null, competitive growth, sensitivity increased two-fold or greater PMID:19324962
- ARP8: null, systematic mutation set, medium response based on drop-test screening PMID:19324962
- ARV1: null, systematic mutation set, strong response based on drop-test screening PMID:19324962
- ASC1: null, competitive growth, sensitivity increased two-fold or greater PMID:19324962
- ASI1: null, competitive growth, sensitivity increased two-fold or greater PMID:19324962
- ASM4: null, competitive growth, sensitivity increased two-fold or greater PMID:19324962
- ATG20: null, competitive growth, sensitivity increased two-fold or greater PMID:19324962
- ATG36: null, competitive growth, sensitivity increased two-fold or greater PMID:19324962
- ATP1: null, systematic mutation set, weak response based on drop-test screening PMID:19324962
- ATP7: null, competitive growth, sensitivity increased two-fold or greater PMID:19324962
- AVL9: null, competitive growth, sensitivity increased two-fold or greater PMID:19324962
- BAP2: null, competitive growth, sensitivity increased two-fold or greater PMID:19324962
- BCS1: null, competitive growth, sensitivity increased two-fold or greater PMID:19324962
- BER1: null, competitive growth, sensitivity increased two-fold or greater PMID:19324962
- BGL2: null, competitive growth, sensitivity increased two-fold or greater PMID:19324962
- BIK1 (Bik1p): null, competitive growth, sensitivity increased two-fold or greater PMID:19324962
- BMH1: null, systematic mutation set, weak response based on drop-test screening PMID:19324962
- BNA2: null, competitive growth, sensitivity increased two-fold or greater PMID:19324962
- BOP2: null, competitive growth, sensitivity increased two-fold or greater PMID:19324962
- BRE1: null, systematic mutation set, medium response based on drop-test screening PMID:19324962
- BRE2: null, competitive growth, sensitivity increased two-fold or greater PMID:19324962; null, systematic mutation set, weak response based on drop-test screening PMID:19324962
- BRE5: null, competitive growth, sensitivity increased two-fold or greater PMID:19324962
- BST1: null, competitive growth, sensitivity increased two-fold or greater PMID:19324962
- BUB1: null, competitive growth, sensitivity increased two-fold or greater PMID:19324962; null, systematic mutation set, strong response based on drop-test screening PMID:19324962
- BUB3: null, competitive growth, sensitivity increased two-fold or greater PMID:19324962
- BUD14: null, competitive growth, sensitivity increased two-fold or greater PMID:19324962
- BUD27: null, systematic mutation set, weak response based on drop-test screening PMID:19324962
- BUD32: null, systematic mutation set, strong response based on drop-test screening PMID:19324962
- BUD7: null, competitive growth, sensitivity increased two-fold or greater PMID:19324962
- BUG1 (Bug1p): null, competitive growth, sensitivity increased two-fold or greater PMID:19324962
- CAN1: null, competitive growth, sensitivity increased two-fold or greater PMID:19324962
- CAR1: null, competitive growth, sensitivity increased two-fold or greater PMID:19324962
- CAT5: null, competitive growth, sensitivity increased two-fold or greater PMID:19324962
- CBP2: null, competitive growth, sensitivity increased two-fold or greater PMID:19324962
- CBP4: null, competitive growth, sensitivity increased two-fold or greater PMID:19324962
- CBP6: null, competitive growth, sensitivity increased two-fold or greater PMID:19324962
- CBS1: null, competitive growth, sensitivity increased two-fold or greater PMID:19324962
- CBS2: null, competitive growth, sensitivity increased two-fold or greater PMID:19324962
- CBT1: null, competitive growth, sensitivity increased two-fold or greater PMID:19324962
- CCC2 (Cu(2+)-transporting P-type ATPase CCC2): null, competitive growth, sensitivity increased two-fold or greater PMID:19324962
- CCM1: null, competitive growth, sensitivity increased two-fold or greater PMID:19324962
- CDC40: null, systematic mutation set, medium response based on drop-test screening PMID:19324962
- CHA1 (L-serine/L-threonine ammonia-lyase CHA1): null, competitive growth, sensitivity increased two-fold or greater PMID:19324962
- CHS5: null, competitive growth, sensitivity increased two-fold or greater PMID:19324962
- CIN2: null, competitive growth, sensitivity increased two-fold or greater PMID:19324962
- CIN8: null, competitive growth, sensitivity increased two-fold or greater PMID:19324962
- CLG1: null, competitive growth, sensitivity increased two-fold or greater PMID:19324962
- CLN2: null, competitive growth, sensitivity increased two-fold or greater PMID:19324962
- COG5: null, competitive growth, sensitivity increased two-fold or greater PMID:19324962
- COG6 (Golgi transport complex subunit COG6): null, competitive growth, sensitivity increased two-fold or greater PMID:19324962
- COG8: null, competitive growth, sensitivity increased two-fold or greater PMID:19324962
- COQ1: null, competitive growth, sensitivity increased two-fold or greater PMID:19324962
- COQ10: null, competitive growth, sensitivity increased two-fold or greater PMID:19324962
- COQ2: null, competitive growth, sensitivity increased two-fold or greater PMID:19324962
- COQ3: null, competitive growth, sensitivity increased two-fold or greater PMID:19324962
- COQ4: null, competitive growth, sensitivity increased two-fold or greater PMID:19324962
- COQ5: null, competitive growth, sensitivity increased two-fold or greater PMID:19324962
- COR1 (ubiquinol--cytochrome-c reductase subunit COR1): null, competitive growth, sensitivity increased two-fold or greater PMID:19324962
- COX11: null, competitive growth, sensitivity increased two-fold or greater PMID:19324962
- COX12: null, competitive growth, sensitivity increased two-fold or greater PMID:19324962
- COX14: null, competitive growth, sensitivity increased two-fold or greater PMID:19324962
- COX15: null, competitive growth, sensitivity increased two-fold or greater PMID:19324962
- COX17: null, competitive growth, sensitivity increased two-fold or greater PMID:19324962
- COX18: null, competitive growth, sensitivity increased two-fold or greater PMID:19324962
- COX19 (Cox19p): null, competitive growth, sensitivity increased two-fold or greater PMID:19324962
- COX20 (Cox20p): null, competitive growth, sensitivity increased two-fold or greater PMID:19324962
- COX23: null, competitive growth, sensitivity increased two-fold or greater PMID:19324962
- COX6: null, competitive growth, sensitivity increased two-fold or greater PMID:19324962
- COX8 (cytochrome c oxidase subunit VIII): null, competitive growth, sensitivity increased two-fold or greater PMID:19324962
- CPD1: null, competitive growth, sensitivity increased two-fold or greater PMID:19324962
- CPR6: null, competitive growth, sensitivity increased two-fold or greater PMID:19324962
- CRD1: null, competitive growth, sensitivity increased two-fold or greater PMID:19324962
- CST6: null, systematic mutation set, strong response based on drop-test screening PMID:19324962
- CTR1 (high-affinity Cu transporter CTR1): null, systematic mutation set, strong response based on drop-test screening PMID:19324962
- CYB5: null, competitive growth, sensitivity increased two-fold or greater PMID:19324962
- CYC1: null, competitive growth, sensitivity increased two-fold or greater PMID:19324962
- CYC2: null, competitive growth, sensitivity increased two-fold or greater PMID:19324962
- CYC3: null, competitive growth, sensitivity increased two-fold or greater PMID:19324962
- CYS3: null, competitive growth, sensitivity increased two-fold or greater PMID:19324962
- CYT1: null, competitive growth, sensitivity increased two-fold or greater PMID:19324962
- CYT2: null, competitive growth, sensitivity increased two-fold or greater PMID:19324962
- DAL81: null, systematic mutation set, strong response based on drop-test screening PMID:19324962
- DBF2: null, competitive growth, sensitivity increased two-fold or greater PMID:19324962; null, systematic mutation set, weak response based on drop-test screening PMID:19324962
- DEP1: null, competitive growth, sensitivity increased two-fold or greater PMID:19324962
- DGK1: null, competitive growth, sensitivity increased two-fold or greater PMID:19324962
- DGR2: null, competitive growth, sensitivity increased two-fold or greater PMID:19324962
- DHH1: null, competitive growth, sensitivity increased two-fold or greater PMID:19324962
- DID4: null, competitive growth, sensitivity increased two-fold or greater PMID:19324962
- DIE2: null, competitive growth, sensitivity increased two-fold or greater PMID:19324962
- DJP1: null, competitive growth, sensitivity increased two-fold or greater PMID:19324962
- DLT1: null, systematic mutation set, weak response based on drop-test screening PMID:19324962
- DRS2: null, competitive growth, sensitivity increased two-fold or greater PMID:19324962; null, systematic mutation set, strong response based on drop-test screening PMID:19324962
- DSS1: null, competitive growth, sensitivity increased two-fold or greater PMID:19324962
- DUF1: null, competitive growth, sensitivity increased two-fold or greater PMID:19324962
- DUG3: null, competitive growth, sensitivity increased two-fold or greater PMID:19324962
- ECM30: null, competitive growth, sensitivity increased two-fold or greater PMID:19324962; null, systematic mutation set, strong response based on drop-test screening PMID:19324962
- ELF1: null, competitive growth, sensitivity increased two-fold or greater PMID:19324962
- ELO3: null, competitive growth, sensitivity increased two-fold or greater PMID:19324962
- EMC2: null, competitive growth, sensitivity increased two-fold or greater PMID:19324962
- EMP46: null, competitive growth, sensitivity increased two-fold or greater PMID:19324962
- EMP70: null, competitive growth, sensitivity increased two-fold or greater PMID:19324962
- ENV11: null, competitive growth, sensitivity increased two-fold or greater PMID:19324962
- ERG2: null, systematic mutation set, strong response based on drop-test screening PMID:19324962
- ERG3 (C-5 sterol desaturase): null, systematic mutation set, strong response based on drop-test screening PMID:19324962
- ERG4: null, systematic mutation set, strong response based on drop-test screening PMID:19324962
- ERG5: null, competitive growth, sensitivity increased two-fold or greater PMID:19324962
- ERG6: null, systematic mutation set, strong response based on drop-test screening PMID:19324962
- ERJ5: null, competitive growth, sensitivity increased two-fold or greater PMID:19324962
- EUG1: null, competitive growth, sensitivity increased two-fold or greater PMID:19324962
- EXO5: null, competitive growth, sensitivity increased two-fold or greater PMID:19324962
- FAB1: null, systematic mutation set, medium response based on drop-test screening PMID:19324962
- FCY2: null, competitive growth, sensitivity increased two-fold or greater PMID:19324962
- FEN2: null, systematic mutation set, strong response based on drop-test screening PMID:19324962
- FES1: null, competitive growth, sensitivity increased two-fold or greater PMID:19324962
- FMP30: null, competitive growth, sensitivity increased two-fold or greater PMID:19324962
- FRA1: null, competitive growth, sensitivity increased two-fold or greater PMID:19324962
- FSF1: null, competitive growth, sensitivity increased two-fold or greater PMID:19324962
- FYV10 (glucose-induced degradation complex subunit FYV10): null, competitive growth, sensitivity increased two-fold or greater PMID:19324962
- GAG1: null, competitive growth, sensitivity increased two-fold or greater PMID:19324962
- GAT2: null, competitive growth, sensitivity increased two-fold or greater PMID:19324962
- GCV3: null, competitive growth, sensitivity increased two-fold or greater PMID:19324962
- GEF1: null, competitive growth, sensitivity increased two-fold or greater PMID:19324962
- GET1: null, systematic mutation set, medium response based on drop-test screening PMID:19324962
- GET2: null, systematic mutation set, strong response based on drop-test screening PMID:19324962
- GGA2: null, competitive growth, sensitivity increased two-fold or greater PMID:19324962
- GGC1: null, systematic mutation set, weak response based on drop-test screening PMID:19324962
- GID8: null, competitive growth, sensitivity increased two-fold or greater PMID:19324962
- GIM3: null, systematic mutation set, weak response based on drop-test screening PMID:19324962
- GIM4: null, competitive growth, sensitivity increased two-fold or greater PMID:19324962
- GIN4: null, competitive growth, sensitivity increased two-fold or greater PMID:19324962
- GIS2: null, competitive growth, sensitivity increased two-fold or greater PMID:19324962
- GIS3: null, competitive growth, sensitivity increased two-fold or greater PMID:19324962
- GIS4: null, competitive growth, sensitivity increased two-fold or greater PMID:19324962
- GLY1 (threonine aldolase GLY1): null, systematic mutation set, strong response based on drop-test screening PMID:19324962
- GND1 (phosphogluconate dehydrogenase (decarboxylating) GND1): null, systematic mutation set, strong response based on drop-test screening PMID:19324962
- GNP1: null, competitive growth, sensitivity increased two-fold or greater PMID:19324962
- GON7: null, systematic mutation set, strong response based on drop-test screening PMID:19324962
- GOS1: null, competitive growth, sensitivity increased two-fold or greater PMID:19324962
- GRX5: null, systematic mutation set, medium response based on drop-test screening PMID:19324962
- GTF1: null, competitive growth, sensitivity increased two-fold or greater PMID:19324962
- GTR1: null, competitive growth, sensitivity increased two-fold or greater PMID:19324962; null, systematic mutation set, medium response based on drop-test screening PMID:19324962
- GTR2: null, competitive growth, sensitivity increased two-fold or greater PMID:19324962; null, systematic mutation set, weak response based on drop-test screening PMID:19324962
- GUF1: null, competitive growth, sensitivity increased two-fold or greater PMID:19324962
- GUP1: null, competitive growth, sensitivity increased two-fold or greater PMID:19324962
- GYP1: null, competitive growth, sensitivity increased two-fold or greater PMID:19324962
- HAL5: null, competitive growth, sensitivity increased two-fold or greater PMID:19324962
- HAP4 (transcription factor HAP4): null, competitive growth, sensitivity increased two-fold or greater PMID:19324962
- HEM25: null, competitive growth, sensitivity increased two-fold or greater PMID:19324962
- HFA1: null, competitive growth, sensitivity increased two-fold or greater PMID:19324962
- HIR1: null, competitive growth, sensitivity increased two-fold or greater PMID:19324962
- HIR2: null, competitive growth, sensitivity increased two-fold or greater PMID:19324962; null, systematic mutation set, weak response based on drop-test screening PMID:19324962
- HIR3: null, competitive growth, sensitivity increased two-fold or greater PMID:19324962; null, systematic mutation set, medium response based on drop-test screening PMID:19324962
- HIS7: null, competitive growth, sensitivity increased two-fold or greater PMID:19324962
- HOC1 (alpha-1,6-mannosyltransferase): null, competitive growth, sensitivity increased two-fold or greater PMID:19324962
- HOS2 (histone deacetylase HOS2): null, competitive growth, sensitivity increased two-fold or greater PMID:19324962
- HPC2: null, competitive growth, sensitivity increased two-fold or greater PMID:19324962; null, systematic mutation set, medium response based on drop-test screening PMID:19324962
- HSP12: null, competitive growth, sensitivity increased two-fold or greater PMID:19324962
- HST1: null, competitive growth, sensitivity increased two-fold or greater PMID:19324962; null, systematic mutation set, weak response based on drop-test screening PMID:19324962
- HTB2: null, competitive growth, sensitivity increased two-fold or greater PMID:19324962
- HTZ1: null, systematic mutation set, strong response based on drop-test screening PMID:19324962
- HUA1: null, competitive growth, sensitivity increased two-fold or greater PMID:19324962
- HXT10: null, systematic mutation set, medium response based on drop-test screening PMID:19324962
- ICP55: null, competitive growth, sensitivity increased two-fold or greater PMID:19324962
- ICT1: null, competitive growth, sensitivity increased two-fold or greater PMID:19324962
- IES6: null, systematic mutation set, medium response based on drop-test screening PMID:19324962
- IMG2: null, competitive growth, sensitivity increased two-fold or greater PMID:19324962
- IMP1: null, competitive growth, sensitivity increased two-fold or greater PMID:19324962
- IMP2: null, competitive growth, sensitivity increased two-fold or greater PMID:19324962
- INP51: null, competitive growth, sensitivity increased two-fold or greater PMID:19324962
- INP53: null, competitive growth, sensitivity increased two-fold or greater PMID:19324962
- IRC19: null, competitive growth, sensitivity increased two-fold or greater PMID:19324962
- IRC3 (double-stranded DNA-dependent ATPase): null, systematic mutation set, weak response based on drop-test screening PMID:19324962
- ISR1 (putative protein kinase ISR1): null, competitive growth, sensitivity increased two-fold or greater PMID:19324962; null, systematic mutation set, strong response based on drop-test screening PMID:19324962; null, classical genetics, integrating ISR1 at the endogenous locus does not rescue sensitivity, therefore sensitivity may resu PMID:32579556
- ISU2: null, competitive growth, sensitivity increased two-fold or greater PMID:19324962
- IXR1: null, competitive growth, sensitivity increased two-fold or greater PMID:19324962
- KES1: null, competitive growth, sensitivity increased two-fold or greater PMID:19324962
- KEX1: null, competitive growth, sensitivity increased two-fold or greater PMID:19324962
- KRE1: null, competitive growth, sensitivity increased two-fold or greater PMID:19324962
- KRE28: null, systematic mutation set, strong response based on drop-test screening PMID:19324962
- LAG1: null, competitive growth, sensitivity increased two-fold or greater PMID:19324962
- LAT1: null, competitive growth, sensitivity increased two-fold or greater PMID:19324962
- LCB4: null, competitive growth, sensitivity increased two-fold or greater PMID:19324962
- LCB5: null, competitive growth, sensitivity increased two-fold or greater PMID:19324962; null, systematic mutation set, weak response based on drop-test screening PMID:19324962
- LDB19: null, competitive growth, sensitivity increased two-fold or greater PMID:19324962
- LDB7: null, competitive growth, sensitivity increased two-fold or greater PMID:19324962
- LEA1: null, competitive growth, sensitivity increased two-fold or greater PMID:19324962
- LGE1: null, systematic mutation set, weak response based on drop-test screening PMID:19324962
- LIP5 (lipoate synthase): null, competitive growth, sensitivity increased two-fold or greater PMID:19324962
- LPD1: null, competitive growth, sensitivity increased two-fold or greater PMID:19324962
- LST4: null, competitive growth, sensitivity increased two-fold or greater PMID:19324962; null, systematic mutation set, weak response based on drop-test screening PMID:19324962
- LST7: null, competitive growth, sensitivity increased two-fold or greater PMID:19324962; null, systematic mutation set, weak response based on drop-test screening PMID:19324962
- MAC1: null, competitive growth, sensitivity increased two-fold or greater PMID:19324962
- MAD1: null, competitive growth, sensitivity increased two-fold or greater PMID:19324962
- MAM33: null, competitive growth, sensitivity increased two-fold or greater PMID:19324962
- MCR1: null, competitive growth, sensitivity increased two-fold or greater PMID:19324962
- MCT1: null, competitive growth, sensitivity increased two-fold or greater PMID:19324962
- MDM30: null, competitive growth, sensitivity increased two-fold or greater PMID:19324962
- MDM31: null, competitive growth, sensitivity increased two-fold or greater PMID:19324962
- MDM32: null, competitive growth, sensitivity increased two-fold or greater PMID:19324962
- MEF2: null, competitive growth, sensitivity increased two-fold or greater PMID:19324962
- MEH1: null, competitive growth, sensitivity increased two-fold or greater PMID:19324962; null, systematic mutation set, weak response based on drop-test screening PMID:19324962
- MET13: null, competitive growth, sensitivity increased two-fold or greater PMID:19324962
- MFB1: null, competitive growth, sensitivity increased two-fold or greater PMID:19324962
- MFT1: null, competitive growth, sensitivity increased two-fold or greater PMID:19324962
- MIC60: null, competitive growth, sensitivity increased two-fold or greater PMID:19324962
- MIG3: null, competitive growth, sensitivity increased two-fold or greater PMID:19324962
- MIS1: null, competitive growth, sensitivity increased two-fold or greater PMID:19324962
- MKC7: null, competitive growth, sensitivity increased two-fold or greater PMID:19324962
- MKS1: null, competitive growth, sensitivity increased two-fold or greater PMID:19324962
- MLH1: null, competitive growth, sensitivity increased two-fold or greater PMID:19324962
- MLO50: null, competitive growth, sensitivity increased two-fold or greater PMID:19324962
- MLS1 (malate synthase MLS1): null, competitive growth, sensitivity increased two-fold or greater PMID:19324962
- MME1: null, competitive growth, sensitivity increased two-fold or greater PMID:19324962
- MNE1: null, competitive growth, sensitivity increased two-fold or greater PMID:19324962
- MOD5: null, competitive growth, sensitivity increased two-fold or greater PMID:19324962
- MOT3: null, competitive growth, sensitivity increased two-fold or greater PMID:19324962
- MRP1: null, competitive growth, sensitivity increased two-fold or greater PMID:19324962
- MRP21: null, systematic mutation set, weak response based on drop-test screening PMID:19324962
- MRPL13 (mitochondrial 54S ribosomal protein mL50 MRPL13): null, competitive growth, sensitivity increased two-fold or greater PMID:19324962
- MRPL15: null, competitive growth, sensitivity increased two-fold or greater PMID:19324962
- MRPL16: null, competitive growth, sensitivity increased two-fold or greater PMID:19324962
- MRPL17: null, competitive growth, sensitivity increased two-fold or greater PMID:19324962
- MRPL23: null, competitive growth, sensitivity increased two-fold or greater PMID:19324962
- MRPL24: null, competitive growth, sensitivity increased two-fold or greater PMID:19324962
- MRPL27: null, competitive growth, sensitivity increased two-fold or greater PMID:19324962
- MRPL31: null, competitive growth, sensitivity increased two-fold or greater PMID:19324962
- MRPL32: null, systematic mutation set, weak response based on drop-test screening PMID:19324962
- MRPL33: null, competitive growth, sensitivity increased two-fold or greater PMID:19324962
- MRPL37: null, competitive growth, sensitivity increased two-fold or greater PMID:19324962
- MRPL38: null, competitive growth, sensitivity increased two-fold or greater PMID:19324962
- MRPL51: null, competitive growth, sensitivity increased two-fold or greater PMID:19324962
- MRPS16: null, competitive growth, sensitivity increased two-fold or greater PMID:19324962
- MRS1: null, competitive growth, sensitivity increased two-fold or greater PMID:19324962
- MRX19: null, competitive growth, sensitivity increased two-fold or greater PMID:19324962
- MSA1: null, competitive growth, sensitivity increased two-fold or greater PMID:19324962
- MSC7: null, systematic mutation set, medium response based on drop-test screening PMID:19324962
- MSE1: null, competitive growth, sensitivity increased two-fold or greater PMID:19324962
- MSF1: null, competitive growth, sensitivity increased two-fold or greater PMID:19324962; null, systematic mutation set, weak response based on drop-test screening PMID:19324962
- MSH1: null, competitive growth, sensitivity increased two-fold or greater PMID:19324962
- MSH6: null, competitive growth, sensitivity increased two-fold or greater PMID:19324962
- MSS116: null, competitive growth, sensitivity increased two-fold or greater PMID:19324962
- MSS18: null, competitive growth, sensitivity increased two-fold or greater PMID:19324962
- MSS2: null, competitive growth, sensitivity increased two-fold or greater PMID:19324962
- MSS51: null, competitive growth, sensitivity increased two-fold or greater PMID:19324962
- MTC1: null, competitive growth, sensitivity increased two-fold or greater PMID:19324962
- MTC5: null, competitive growth, sensitivity increased two-fold or greater PMID:19324962
- MTC7: null, competitive growth, sensitivity increased two-fold or greater PMID:19324962
- MTF1: null, competitive growth, sensitivity increased two-fold or greater PMID:19324962
- MTG1: null, competitive growth, sensitivity increased two-fold or greater PMID:19324962
- MUB1: null, competitive growth, sensitivity increased two-fold or greater PMID:19324962; null, systematic mutation set, weak response based on drop-test screening PMID:19324962
- MUD2: null, competitive growth, sensitivity increased two-fold or greater PMID:19324962; null, systematic mutation set, medium response based on drop-test screening PMID:19324962
- MYG1: null, competitive growth, sensitivity increased two-fold or greater PMID:19324962
- NAB6: null, competitive growth, sensitivity increased two-fold or greater PMID:19324962
- NAT3: null, systematic mutation set, weak response based on drop-test screening PMID:19324962
- NBP2: null, competitive growth, sensitivity increased two-fold or greater PMID:19324962; null, systematic mutation set, weak response based on drop-test screening PMID:19324962
- NHP6B: null, competitive growth, sensitivity increased two-fold or greater PMID:19324962
- NKP2: null, competitive growth, sensitivity increased two-fold or greater PMID:19324962
- NMA1: null, competitive growth, sensitivity increased two-fold or greater PMID:19324962
- NPL4: null, competitive growth, sensitivity increased two-fold or greater PMID:19324962
- NPR1: null, competitive growth, sensitivity increased two-fold or greater PMID:19324962
- NPT1 (nicotinate phosphoribosyltransferase): null, competitive growth, sensitivity increased two-fold or greater PMID:19324962; null, systematic mutation set, medium response based on drop-test screening PMID:19324962
- NRP1: null, competitive growth, sensitivity increased two-fold or greater PMID:19324962; null, systematic mutation set, weak response based on drop-test screening PMID:19324962
- NRS1: null, competitive growth, sensitivity increased two-fold or greater PMID:19324962
- NUP100: null, competitive growth, sensitivity increased two-fold or greater PMID:19324962
- NUP42: null, competitive growth, sensitivity increased two-fold or greater PMID:19324962
- OAR1 (3-oxoacyl-): null, competitive growth, sensitivity increased two-fold or greater PMID:19324962
- OCA1: null, competitive growth, sensitivity increased two-fold or greater PMID:19324962
- OCA2: null, competitive growth, sensitivity increased two-fold or greater PMID:19324962
- OCA4: null, competitive growth, sensitivity increased two-fold or greater PMID:19324962
- OCA5: null, competitive growth, sensitivity increased two-fold or greater PMID:19324962
- OCA6: null, competitive growth, sensitivity increased two-fold or greater PMID:19324962
- OCT1: null, competitive growth, sensitivity increased two-fold or greater PMID:19324962
- OMS1: null, competitive growth, sensitivity increased two-fold or greater PMID:19324962
- OPI11: null, competitive growth, sensitivity increased two-fold or greater PMID:19324962
- OST4: null, systematic mutation set, medium response based on drop-test screening PMID:19324962
- OST5: null, competitive growth, sensitivity increased two-fold or greater PMID:19324962
- OYE2 (NADPH dehydrogenase): null, competitive growth, sensitivity increased two-fold or greater PMID:19324962
- PAM17 (Pam17p): null, competitive growth, sensitivity increased two-fold or greater PMID:19324962

Phenotype: resistance to chemicals: decreased (cordycepin)
Parent terms: is a resistance to chemicals: decreased
